# immunodeficiency 44

Organism: Rattus norvegicus
Source: Rat Genome Database disease ontology annotations
Evidence codes: ISO sequence orthology

A primary immunodeficiency disease characterized by increased susceptibility to viral infections and adverse multisystemic reaction to vaccination with apparent defects in mitochondrial fission and fusion that has material basis in homozygous or compound heterozygous mutation in the STAT2 gene on chromosome 12q13.3.

Genes annotated directly (1):
- Stat2 (signal transducer and activator of transcription 2): ISO from OMIM; ISO from ClinVar PMID:23391734

Identifier: DOID:0111975
Synonyms: IMD44; PRIMARY IMMUNODEFICIENCY WITH POST-MEASLES-MUMPS-RUBELLA VACCINE VIRAL INFECTION
Parent terms: is a autosomal recessive disease; is a primary immunodeficiency disease
